Organism: Rattus norvegicus
Source: Rat Genome Database disease ontology annotations
Evidence codes: EXP inferred from experiment; IDA direct assay; IEP expression pattern; ISO sequence orthology

Genes annotated directly (14):
- Abcb4 (ATP binding cassette subfamily B member 4): ISO from CTD PMID:22022477
- Adm (adrenomedullin): IEP PMID:20132852
- Alb (albumin): IEP PMID:9161836
- Ccl2 (C-C motif chemokine ligand 2): treatment, IDA PMID:15573249
- Cd14 (CD14 molecule): IEP PMID:25093541
- Cfh (complement factor H): IEP PMID:20132852
- Gpt (glutamic--pyruvic transaminase): IEP PMID:9161836
- Hmbs (hydroxymethylbilane synthase): EXP PMID:3963818
- Hmgb1 (high mobility group box 1): IEP PMID:21737101
- Irf5 (interferon regulatory factor 5): IEP PMID:21737101
- Lbp (lipopolysaccharide binding protein): IEP PMID:25093541
- Pcna (proliferating cell nuclear antigen): treatment, IEP PMID:12917765
- Tlr2 (toll-like receptor 2): treatment, ISO PMID:29366780
- Ucp2 (uncoupling protein 2): IEP PMID:19632092

Further genes annotated to more specific terms (15):
- Add2 (adducin 2)
- Ank1 (ankyrin 1)
- Cad (carbamoyl-phosphate synthetase 2, aspartate transcarbamylase, and dihydroorotase)
- Dhodh (dihydroorotate dehydrogenase)
- Epb42 (erythrocyte membrane protein band 4.2)
- Gpi (glucose-6-phosphate isomerase)
- Klf1 (KLF transcription factor 1)
- Rnf213 (ring finger protein 213)
- Slc4a1 (solute carrier family 4 member 1 (Diego blood group))
- Slc7a7 (solute carrier family 7 member 7)
- Spta1 (spectrin, alpha, erythrocytic 1)
- Sptb (spectrin, beta, erythrocytic)
- Szt2 (SZT2 subunit of KICSTOR complex)
- Tbx1 (T-box transcription factor 1)
- Umps (uridine monophosphate synthetase)

Disease: obstructive jaundice
A cholestasis characterized by yellowish pigmentation of the skin and sclera due to high bilirubin levels resulting from biliary tract obstruction.
Identifier: DOID:13603
Synonyms: cholestatic jaundice; cholestatic jaundice syndrome; mechanical jaundice; obstructive hyperbilirubinemia
Parent terms: is a cholestasis; is a Jaundice
Child terms with annotated genes: hereditary spherocytosis (15)
